Organism: Gallus gallus
Source: Gene Ontology annotations
Aspect: biological process
Evidence codes: IEA electronic annotation

Genes annotated directly (1):
- P2RY12 (purinergic receptor P2Y12): involved in, IEA

Further genes annotated to more specific terms (2):
- TREM2 (triggering receptor expressed on myeloid cells 2)
- STAP1 (signal transducing adaptor family member 1)

GO term: regulation of microglial cell migration
Any process that modulates the frequency, rate or extent of microglial cell migration.
Identifier: GO:1904139
Parent terms: is a regulation of glial cell migration; is a regulation of macrophage migration
Regulates: regulates microglial cell migration
Child terms with annotated genes: negative regulation of microglial cell migration (1); positive regulation of microglial cell migration (1)
